Organism: Homo sapiens
Source: Rat Genome Database disease ontology annotations
Evidence codes: EXP inferred from experiment; IAGP association of genotype and phenotype; ISO sequence orthology

Genes annotated directly (30):
- CPT2 (carnitine palmitoyltransferase 2): IAGP from ClinVar PMID:12673791
- ASPM (assembly factor for spindle microtubules): IAGP from ClinVar PMID:25741868
- RUSC2 (RUN and SH3 domain containing 2): IAGP from ClinVar PMID:25741868
- SPOP (speckle type BTB/POZ protein): IAGP from ClinVar PMID:25741868
- CACNA1A (calcium voltage-gated channel subunit alpha1 A): IAGP from ClinVar PMID:18940563
- QARS1 (glutaminyl-tRNA synthetase 1): IAGP from ClinVar PMID:25741868
- PPARGC1A (PPARG coactivator 1 alpha): IAGP PMID:22392034
- NF1 (neurofibromin 1): IAGP from ClinVar PMID:10336779
- GABRB3 (gamma-aminobutyric acid type A receptor subunit beta3): EXP from CTD PMID:12189488; IAGP PMID:12189488
- SPTLC1 (serine palmitoyltransferase long chain base subunit 1): IAGP from ClinVar PMID:11242114
- LMX1B (LIM homeobox transcription factor 1 beta): EXP from CTD PMID:20199424
- ADORA2A (adenosine A2a receptor): EXP from CTD PMID:20532872
- SDHD (succinate dehydrogenase complex subunit D): IAGP from ClinVar PMID:25741868
- TUBB4A (tubulin beta 4A class IVa): IAGP from ClinVar PMID:22791712
- CTLA4 (cytotoxic T-lymphocyte associated protein 4): IAGP from ClinVar PMID:27908448
- MYORG (myogenesis regulating glycosidase): IAGP from ClinVar PMID:25741868
- PDGFB (platelet derived growth factor subunit B): IAGP from ClinVar PMID:25741868
- KCNA1 (potassium voltage-gated channel subfamily A member 1): IAGP from ClinVar PMID:28492532
- HLA-DQB1 (major histocompatibility complex, class II, DQ beta 1): severity, IAGP PMID:21292329
- SCN2A (sodium voltage-gated channel alpha subunit 2): IAGP from ClinVar PMID:25741868
- NEXMIF (neurite extension and migration factor): IAGP from ClinVar PMID:25741868
- PRNP (prion protein (Kanno blood group)): IAGP from ClinVar PMID:10050890
- HTR2A (5-hydroxytryptamine receptor 2A): treatment, ISO PMID:20684606
- PSAT1 (phosphoserine aminotransferase 1): IAGP from ClinVar PMID:25741868
- MEIS1 (Meis homeobox 1): EXP from CTD PMID:28604731
- DEAF1 (DEAF1 transcription factor): IAGP from ClinVar PMID:25741868
- RHOBTB2 (Rho related BTB domain containing 2): IAGP from ClinVar PMID:25741868
- DYRK1A (dual specificity tyrosine phosphorylation regulated kinase 1A): IAGP from ClinVar PMID:25741868
- CSNK2A1 (casein kinase 2 alpha 1): IAGP from ClinVar PMID:27048600
- CP (ceruloplasmin): IAGP from ClinVar PMID:16629161

Genes annotated directly: IAGP from ClinVar (7):
- BRWD3 (bromodomain and WD repeat domain containing 3)
- DSCAM (DS cell adhesion molecule)
- GTF2I (general transcription factor IIi)
- SRCAP (Snf2 related CREBBP activator protein)
- TRRAP (transformation/transcription domain associated protein)
- UNC80 (unc-80 subunit of NALCN channel complex)
- ZNF292 (zinc finger protein 292)

Further genes annotated to more specific terms (2):
MIR146A, NEFL

Disease: Sleep Initiation and Maintenance Disorders
Disorders characterized by impairment of the ability to initiate or maintain sleep. This may occur as a primary disorder or in association with another medical or psychiatric condition.
Identifier: DOID:9004576
Synonyms: Chronic Insomnia; DIMS (Disorders of Initiating and Maintaining Sleep); Disorders of Initiating and Maintaining Sleep; Early Awakening; Insomnia; Insomnia Disorder
Parent terms: is a Intrinsic Sleep Disorders
Child terms with annotated genes: fatal familial insomnia (3)
